Organism: Mus musculus
Source: Alliance of Genome Resources curated wild-type expression
Aspect: anatomical structure

Genes expressed here (7):
- Cldn6 (claudin 6): (TS19, RNA in situ) PMID:18213590
- Irx2 (Iroquois homeobox 2): (TS17, RNA in situ) PMID:11520674
- Spry2 (sprouty RTK signaling antagonist 2): (TS18, RNA in situ) PMID:11287183; (TS16, RNA in situ) PMID:11287183; 1 more
- Foxa2 (forkhead box A2): (TS19, RNA in situ) PMID:11493558
- Cyp26a1 (cytochrome P450, family 26, subfamily a, polypeptide 1): (TS17, RNA in situ) PMID:10862743; (TS19, RNA in situ) PMID:10862743
- Col18a1 (collagen, type XVIII, alpha 1): (TS17, RNA in situ) PMID:11290296; (TS17, immunohistochemistry) PMID:11290296
- Shh (sonic hedgehog signaling molecule): (TS19, RNA in situ) PMID:11493558

Further genes annotated to more specific terms (2):
- Adamts15 (ADAM metallopeptidase with thrombospondin type 1 motif 15)
- Trim37 (tripartite motif-containing 37)

Structure: left lung rudiment epithelium
Identifier: EMAPA:16731
Parent terms: is a left lung epithelium; is a lung rudiment epithelium; part of left lung rudiment
Child terms with annotated genes: left lung rudiment lobar bronchus epithelium (3)
